# synaptic growth at neuromuscular junction

Organism: Danio rerio
Source: FishEnrichr library Phenotype GeneRIF Predicted zscore
Set type: genes predicted for the term from their co-expression with genes already linked to it

Genes (68):
- gabrb2a (gamma-aminobutyric acid type A receptor subunit beta2a)
- shox (shox homeobox)
- lamb1a (laminin subunit beta 1a)
- glra1 (glycine receptor, alpha 1)
- rock2a (rho-associated, coiled-coil containing protein kinase 2a)
- slc17a7a (solute carrier family 17 member 7a)
- nr2f2 (nuclear receptor subfamily 2, group F, member 2)
- zbtb4 (zinc finger and BTB domain containing 4)
- clstn1 (calsyntenin 1)
- wnk1b (WNK lysine deficient protein kinase 1b)
- mbpa (myelin basic protein a)
- oxt (oxytocin)
- ewsr1a (EWS RNA binding protein 1a)
- atp6v0ca (ATPase H+ transporting V0 subunit ca)
- mdka (midkine a)
- dmxl2 (Dmx like 2)
- pgk1 (phosphoglycerate kinase 1)
- nkx6-2 (NK6 homeobox 2)
- eno2 (enolase 2)
- slc1a2b (solute carrier family 1 member 2b)
- nr2f1a (nuclear receptor subfamily 2, group F, member 1a)
- slc6a5 (solute carrier family 6 member 5)
- cacng2a (calcium voltage-gated channel auxiliary subunit gamma 2a)
- mtbl (metallothionein-B-like)
- rab11a (RAB11a, member RAS oncogene family)
- robo2 (roundabout, axon guidance receptor, homolog 2 (Drosophila))
- gap43 (growth associated protein 43)
- six3b (SIX homeobox 3b)
- smad1 (SMAD family member 1)
- otx2b (orthodenticle homeobox 2b)
- sptan1 (spectrin alpha, non-erythrocytic 1)
- gja1b (gap junction protein alpha 1b)
- macf1a (microtubule actin crosslinking factor 1a)
- akt2 (AKT serine/threonine kinase 2)
- npy (neuropeptide Y)
- scn8aa (sodium channel, voltage gated, type VIII, alpha subunit a)
- gas6 (growth arrest specific 6)
- gsk3ba (glycogen synthase kinase 3 beta, genome duplicate a)
- cplx2a (complexin 2a)
- thrb (thyroid hormone receptor beta)
- synj1 (synaptojanin 1)
- zeb1b (zinc finger E-box binding homeobox 1b)
- qkia (QKI, KH domain containing, RNA binding a)
- cxcl12b (C-X-C motif chemokine ligand 12b)
- bhlhe22 (basic helix-loop-helix family, member e22)
- slc4a4a (solute carrier family 4 member 4a)
- dld (deltaD)
- kif1b (kinesin family member 1B)
- cntn1b (contactin 1b)
- en2a (engrailed homeobox 2a)
- notch3 (notch receptor 3)
- ndrg4 (NDRG family member 4)
- ccdc136b (coiled-coil domain containing 136b)
- crhb (corticotropin releasing hormone b)
- mlc1 (modulator of VRAC current 1)
- pou3f2b (POU class 3 homeobox 2b)
- nr2e1 (nuclear receptor subfamily 2, group E, member 1)
- s100b (S100 calcium binding protein, beta (neural))
- fus (FUS DNA/RNA binding protein)
- fabp7a (fatty acid binding protein 7, brain, a)
- appb (amyloid beta precursor protein b)
- yap1 (Yes1 associated transcriptional regulator)
- nxph1 (neurexophilin 1)
- chd5 (chromodomain helicase DNA binding protein 5)
- epha4a (eph receptor A4a)
- jam3b (junctional adhesion molecule 3b)
- myh10 (myosin, heavy chain 10, non-muscle)
- zeb2a (zinc finger E-box binding homeobox 2a)
